ZNF133 (zinc finger protein 133)
Homo sapiens, ChEA3 tissue library, heart

Content: genes co-expressed with the factor in samples of this tissue

Co-expressed genes (300):
ZNF410, GALNT11, C14orf93, NSUN6, ING5, ZNF23, RP11-159D12.5, DUS2, ARMCX4, UBOX5, ELOA, SLX4, L3MBTL2, COG7, ZNF316, IFT38, NEURL4, SERHL2, RAD52, PLB1, ERMAP, HSPA14, RBM19, ZNF225, TMEM62,
DAGLA, RP11-195F19.5, ARHGEF25, EIF4ENIF1, HAUS5, ZNF337, APIP, JRK, OS9, OBI1, LIAT1, DIRC3, SMIM26, CWC15, CLUHP3, ULK4, BAHD1, ZNF205, MRPS31P5, TCTN2, GFOD3P, TTLL1, SETMAR, ORC3, ZNF433,
TTC5, PARG, FAM53C, NRXN2, ZSWIM8, DIS3L2, CD96, ERVK3-1, WDR70, LRRC7, POMT1, STRIP1, FXYD6-FXYD2, WHR1, ZKSCAN7, SP140, NBPF3, ZFTA, ZC3H10, ANG, P2RX7, OGFOD2, ZNF140, ZNF322, MRPL46,
CD27, GUSBP1, CFAP410, KIAA1614, IFT70B, BCDIN3D, MNT, ODF2, SLC6A12, LILRA1, AL365273.1, AP4B1, CCDC181, POLR1E, CFAP70, ZSCAN32, SLC50A1, AGAP4, KIZ, MED6, DENND6B, ABHD16A, LINC00680, ZNF816, FUT4,
NAALADL2, GPR61, RBFA, PCGF3, METTL17, EIF2B2, PELI3, RP11-23J9.7, ALX3, CDK3, ZBTB45, DONSON, SUZ12P1, PGPEP1L, SLC22A4, CCDC157, PCTP, AMZ1, ARMC5, CCDC197, LLNLF-187D8.1, SLC30A5, CROCCP2, SMAD1, ALKBH6,
RCAN3, CCDC32, MATN1, ST7, BEST4, IK, APOBEC3F, ZNF512, FAM91A1, PDPK2P, RELT, PCBP2, ZFAT, FADD, CSNK1G1, ZNF550, TMEM139, ZBTB35, RAB40A, UBE2Q2P16, ZNF57, LILRB4, SERGEF, RPL13AP25, EXO5,
LINC03040, CCDC13, ZNF593, CNTN4, INTS12, YTHDF3, RP3-449O17.1, TZMP1, FAM231D, ZNF154, RIOX1, ZNF275, KLRA1P, SDHAP1, KDM8, RPL23AP53, PLA2G15, ZNF518A, BPHL, PPP1R35, TMEM102, MBLAC1, BEND7, EML6, IQUB,
SELENON, RNF166, TPTE2P2, NKAPP1, C6orf47, CUL9, MGAT2, NUMA1, ZNF629, RBKS, HAUS2, GANC, AC010980.2, LRRC37A17P, NBPF1, POLR1HASP, ZMYND10, RCL1, RP11-96L14.7, BRD3OS, ATG101, TDRKH, LRRC37BP1, GLYCTK, RP1-283E3.4,
SEC16B, MED11, ST6GALNAC6, PRIM2, CENPBD1P, PCED1B, FAM216A, RP11-113D6.10, LINC02881, MROH1, UBXN8, MNAT1, C21orf91, MRPS31P4, ZCCHC18, BMS1P2, NOP14, OAZ3, CTD-2666L21.1, PDXDC1, NOL12, DGCR5, ABCB1, PIGBOS1, MED27,
STX17, KIF9, BCAS1, DHX57, FBXO16, LILRA5, IQCH, GNB5, RP11-108M9.5, HDAC3, VPS11, TPH1, ADAP2, MACROD2, TANGO6, ZNF718, POLR1H, LRRC74BNL, MLEC, ZFP41, ZDHHC4, AGAP14P, LA16C-306E5.2, AC025335.1, ABHD11,
AC092835.2, CASP8AP2, SUV39H1, RP11-795F19.5, C5orf34, FAM86EP, AK1, SUGT1, C1QTNF3-AMACR, SMCO4, ARMH1, NOL10, TSTD3P, TAOK1, RBM4B, PRR4, ADH6, AF011889.5, SLC25A51, SCAMP1, RP11-453E17.3, AP000347.4, NAA60, HDX, FAM186A,
INCA1, TMEM191A, KCP, KDM4D, OVCA2, HLA-L, ORAI3, DFFB, RTL1, AP000347.2, ZBTB45P1, NFATC3, RP11-848P1.9, MDP1, LASP1NB, SYT16, RP11-174O3.3, BMS1P4, SYNJ2BP-COX16, FAM187A, RP11-727A23.1, ROCK1, CSNK2A3, ZNF174, FTCD
